Organism: Mus musculus
Source: MSigDB 2026.2.Mm, GO biological process

Members (107):
Abraxas1, Abraxas2, Ankrd53, Apc, Arhgap33os, Asb7, Aurkb, Becn1, Birc5, Brca2, Bub3, Ccdc66, Ccnb1, Cdc23, Cdc42, Cdca8, Cdk1, Cdt1, Cenpa, Cenpc1, Cenpe, Cenpf, Cenpq, Cenpv, Cep57,
Cep57l1, Champ1, Chmp1a, Chmp1b, Chmp2a, Chmp2b, Chmp3, Chmp4c, Chmp5, Chmp6, Chmp7, Cul3, Dctn2, Dsn1, Dync1h1, Ect2, Eml3, Eml4, Fam83d, Gem, H3f3c, Hnrnpu, Incenp, Kat2b, Kat5,
Kif14, Kif18a, Kif22, Kif2b, Kif2c, Kifc1, Kifc5b, Knl1, Knstrn, Kpnb1, Mad1l1, Map1s, Mapre1, Meioc, Mis12, Mlh1, Ndc80, Nek2, Nsl1, Nudc, Nuf2, Numa1, Nup62, Pibf1, Pinx1,
Pmf1, Psrc1, Rab11a, Rab24, Racgap1, Rb1, Rcc2, Rrs1, Seh1l, Septin1, Sgo1, Sirt1, Sirt2, Ska1, Ska2, Ska3, Snhg15, Spag5, Spc24, Spc25, Spdl1, Spice1, Tex14, Trappc12, Ttk,
Ttl, Vps4a, Vps4b, Wapl, Zfp207, Zw10, Zwint

Set: GOBP_METAPHASE_CHROMOSOME_ALIGNMENT
metaphase chromosome alignment
Exact source: GO:0051310
